Organism: Drosophila melanogaster
Source: Alliance of Genome Resources curated wild-type expression

Genes expressed here (1):
- tll (tailless): (embryonic stage 11, in situ reporter) PMID:12835380

Structure: Pad6 neuroblast
Neuroblast 6 of the dorsal anterior protocerebrum.
Identifier: FBbt:00005847
Parent terms: is a dorsal anterior protocerebral neuroblast
